Relations of Homo sapiens IRF7 in curated interaction databases, through Pathway Commons

IRF7 interacts with ACADS (IntAct/BioGRID) [PMID 21988832]; AIP (IntAct/BioGRID) [PMID 21903422]; ALK (IntAct/BioGRID) [PMID 14968112]; ARAF (IntAct/BioGRID) [PMID 21903422]; BAG5 (BioGRID) [PMID 35792897]; BMPR1B (BIND) [PMID 15761153]; CAD (IntAct/BioGRID) [PMID 30833792]; CBX3 (BioGRID) [PMID 35792897]; CCDC47 (IntAct/BioGRID) [PMID 21903422]; CCT2 (IntAct/BioGRID) [PMID 30833792]; CCT3 (IntAct/BioGRID) [PMID 30833792]; CCT4 (IntAct/BioGRID) [PMID 30833792]; CCT5 (IntAct/BioGRID) [PMID 30833792]; CCT6A (IntAct/BioGRID) [PMID 30833792]; CCT7 (IntAct/BioGRID) [PMID 30833792]; CCT8 (IntAct/BioGRID) [PMID 30833792]; CDKN2A (BioGRID) [PMID 35792897]; CHAF1B (IntAct/BioGRID) [PMID 30833792]; CHUK (IntAct) [PMID 18922877]; COPB1 (IntAct/BioGRID) [PMID 30833792]; CPSF3 (BioGRID) [PMID 35792897]; CREBBP (BioGRID/HPRD) [PMID 12604599]; CXXC1 (BioGRID) [PMID 35792897]; DEAF1 (BioGRID) [PMID 23846693]; DIMT1 (IntAct/BioGRID) [PMID 30833792].
IRF7 interacts with DNAJB11 (IntAct/BioGRID) [PMID 30833792]; DYNC1H1 (IntAct/BioGRID) [PMID 30833792]; EFTUD2 (IntAct/BioGRID) [PMID 30833792]; EP300 (BioGRID/HPRD) [PMID 12604599]; FADD (BioGRID) [PMID 21183682]; FANCD2 (BioGRID) [PMID 35792897]; FASN (IntAct/BioGRID) [PMID 30833792]; FOXM1 (BioGRID) [PMID 35792897]; GCLM (IntAct/BioGRID) [PMID 21988832]; HACE1 (IntAct/BioGRID) [PMID 21903422]; HAT1 (BioGRID) [PMID 35792897]; HDAC1 (BioGRID) [PMID 35792897]; HK2 (IntAct/BioGRID) [PMID 30833792]; IKBKE (IntAct/BioGRID) [PMID 19153231, 34079066]; INSR (IntAct/BioGRID) [PMID 21988832]; IQSEC1 (IntAct/BioGRID) [PMID 21903422]; IRAK1 (IntAct/BioGRID/HPRD) [PMID 15767370, 21903422, 35792897]; IRF3 (BioGRID/HPRD) [PMID 11162841, 18641315]; KAT2A (HPRD) [PMID 12374802]; KAT2B (BioGRID/HPRD) [PMID 12374802]; KPNA2 (IntAct/BioGRID) [PMID 30833792]; LTN1 (IntAct/BioGRID) [PMID 21903422]; MAFB (IntAct/BioGRID) [PMID 20581830]; MAP1B (IntAct/BioGRID) [PMID 30833792]; MAPT (IntAct) [PMID 26402096].
IRF7 interacts with MAVS (BioGRID/HPRD) [PMID 16153868]; MCM3 (BioGRID) [PMID 35792897]; MLF2 (BioGRID) [PMID 35792897]; MYD88 (BIND/BioGRID/HPRD) [PMID 15361868, 16484229]; NDC1 (BioGRID) [PMID 35792897]; NEURL3 (BioGRID) [PMID 35792897]; NFATC2 (BioGRID) [PMID 35792897]; NMI (BioGRID) [PMID 23956435, 33761305]; NPM1 (IntAct) [PMID 14968112]; OTUB1 (BioGRID) [PMID 36332656]; OTUD1 (BioGRID) [PMID 30100102]; P4HA1 (IntAct/BioGRID) [PMID 21903422]; PALD1 (IntAct/BioGRID) [PMID 21903422]; PIAS4 (IntAct/BioGRID/HPRD) [PMID 15251447]; PIK3CA (IntAct) [PMID 34591642]; PML (BioGRID) [PMID 35792897]; POLD1 (IntAct) [PMID 30833792]; POLR2B (IntAct/BioGRID) [PMID 30833792]; QARS1 (IntAct/BioGRID) [PMID 30833792]; RAF1 (IntAct/BioGRID) [PMID 30833792]; RIGI (BioGRID) [PMID 32513696]; RNF31 (BioGRID) [PMID 27903798]; SMAD2 (BioGRID) [PMID 14729983]; SMAD3 (BioGRID) [PMID 14729983, 35792897]; SMAD4 (BioGRID) [PMID 14729983].
IRF7 interacts with SOCS1 (BioGRID) [PMID 29712772]; SOCS3 (BioGRID) [PMID 29712772]; SUMO2 (BioGRID) [PMID 24267727]; SUMO3 (BioGRID) [PMID 24267727]; TANK (BioGRID) [PMID 17823124]; TARBP2 (BioGRID) [PMID 30927622]; TBK1 (IntAct/BioGRID) [PMID 17599067]; TCP1 (IntAct/BioGRID) [PMID 30833792]; TGFBR1 (BIND) [PMID 15761153]; TICAM1 (HPRD) [PMID 14739303]; TICAM2 (HPRD) [PMID 14517278]; TLK2 (IntAct/BioGRID) [PMID 21903422]; TNFAIP3 (BioGRID) [PMID 20392859]; TP53 (IntAct/BioGRID) [PMID 18307271, 25505178, 35792897]; TRAF2 (IntAct) [PMID 19017798]; TRAF6 (BIND/IntAct/BioGRID/HPRD) [PMID 15361868, 18710948, 21183682, 21743479, 22095711, 26224488 and 1 more]; TRIM21 (BioGRID) [PMID 20668674, 33761305, 35792897]; TRIM28 (BioGRID) [PMID 21940674, 35792897]; TRMT2A (IntAct/BioGRID) [PMID 21903422]; TRMT61B (IntAct/BioGRID) [PMID 21903422, 30833792]; TUBA1C (IntAct/BioGRID) [PMID 30833792]; TUBB2A (IntAct/BioGRID) [PMID 30833792]; TUBB3 (IntAct/BioGRID) [PMID 30833792]; UBE2B (IntAct) [PMID 19549727]; VPS4A (IntAct/BioGRID) [PMID 30833792].
IRF7 interacts with ZNF24 (BioGRID) [PMID 35792897].